# muscle structure development (GO:0061061)

Organism: Drosophila melanogaster
Source: FlyEnrichr library GO Biological Process GeneRIF Predicted zscore
Set type: genes predicted for the term from their co-expression with genes already linked to it

Genes (40):
arm babo cnk Dark Dcr-1 Dp1 emb enok Ge-1 Hem Hipk hyd Ino80 Kdm2 kibra kto kug kuz mei-41 mld mop Nup153 Pak3 Pi3K92E pod1
Polr2A Prosap robo1 Rok RtGEF scny shn Sos Spc105R Src42A mTor trr tsh ush Vang
